Organism: Caenorhabditis elegans
Source: WormEnrichr library GO Biological Process GeneRIF
Set type: genes linked to the term through PubMed papers that mention both

Genes (47):
- exc-4 (Chloride intracellular channel exc-4)
- ndg-4 (Nose resistant-to-fluoxetine protein N-terminal domain-containing protein)
- lin-18 (Inactive tyrosine-protein kinase RYK)
- mib-1 (RING-type domain-containing protein)
- cwp-5 (Coexpressed With Polycystins)
- apa-2 (AP-2 complex subunit alpha)
- nac-3 (Sodium-dependent high-affinity dicarboxylate transporter 3)
- madd-3 (Protein kinase domain-containing protein;putative dual specificity protein kinase madd-3)
- sid-1 (Systemic RNA interference defective protein 1)
- atg-9 (Autophagy-related protein 9)
- ncap-1 (NECAP PHear domain-containing protein)
- sma-6 (Serine/threonine-protein kinase receptor sma-6)
- casy-1 (Calsyntenin C-terminal domain-containing protein;Secreted calsyntenin-1)
- par-2 (RING-type domain-containing protein)
- F33D11.1 (LIM zinc-binding domain-containing protein)
- dma-1 (LRRCT domain-containing protein)
- rme-1 (Dynamin-type G domain-containing protein)
- apl-1 (Amyloid-beta-like protein)
- oig-4 (Immunoglobulin domain-containing protein oig-4)
- rab-10 (Ras-related protein Rab-10)
- tax-4 (Cyclic nucleotide-gated channel)
- sup-1 (Protein SUP-1)
- cccp-1 (CARD domain-containing protein)
- tax-2 (Cyclic nucleotide-binding domain-containing protein)
- rme-8 (J domain-containing protein)
- sma-10 (Leucine-rich repeats and immunoglobulin-like domains protein sma-10)
- chc-1 (putative clathrin heavy chain 1)
- clic-1 (Clathrin light chain)
- mgl-2 (G-protein coupled receptors family 3 profile domain-containing protein)
- apg-1 (AP-1 complex subunit gamma)
- unc-101 (AP-1 complex subunit mu-1-I;MHD domain-containing protein)
- tat-1 (Phospholipid-transporting ATPase tat-1)
- unc-50 (Protein unc-50)
- kvs-4 (BTB domain-containing protein;putative voltage-gated potassium channel subunit kvs-4)
- jamp-1 (JNK1/MAPK8-associated membrane protein homolog)
- unc-116 (Kinesin heavy chain)
- mod-5 (Transporter)
- glr-1 (Glutamate receptor 1)
- rab-8 (Ras-related protein Rab-8A)
- mig-14 (Protein wntless homolog)
- stg-1 (STarGazin (mammalian calcium channel) homolog)
- nab-1 (Neurabin-1)
- arl-13 (ADP-ribosylation factor-like protein 13B)
- amph-1 (Amphiphysin)
- hrg-1 (Heme transporter hrg-1)
- haf-4 (ABC-type antigen peptide transporter)
- gcy-14 (Receptor-type guanylate cyclase gcy-14)

Gene list: transmembrane transport (GO:0055085)
